iap
Homo sapiens, Harmonizome dataset GeneRIF Biological Term Annotations

Set type: biological term
Association: gene-biological term associations from literature-supported statements describing functions of genes
Measurement: association by literature curation

Genes (37):
NRF1 ALPI IGF1 COMP CXCL8 BIRC2 MIR146A ALPG TUSC3 CALCA TRAF2 TP53 CXCL12 CD47 BIRC7 DIABLO ZNF148 CDX2 BIRC3 TNF HSPA8 RIPK1 XIAP APOB MAGT1
CDX1 KLF4 PIK3CG CASP3 CTSC LRP1 BIRC5 ABCB1 AKT1 BCL2L1 NFKB1 MAP3K14
